Gene list: Pre-miRNA Binding (GO:0070883)
Species: Homo sapiens
Database: Enrichr library GO Molecular Function 2026
Set type: genes annotated to a Gene Ontology molecular function
Resource: http://www.geneontology.org/

Genes (9):
- BCDIN3D (BCDIN3 domain containing RNA methyltransferase)
- DHX36 (DEAH-box helicase 36)
- DICER1 (dicer 1, ribonuclease III)
- LIN28A (lin-28 RNA binding posttranscriptional regulator A)
- PRKRA (protein activator of interferon induced protein kinase EIF2AK2)
- RAN (RAN, member RAS oncogene family)
- TARBP2 (TARBP2 subunit of RISC loading complex)
- TRUB1 (TruB pseudouridine synthase family member 1)
- XPO5 (exportin 5)
